Organism: Sus scrofa
Source: Gene Ontology annotations
Aspect: biological process
Evidence codes: IEA electronic annotation

Genes annotated directly (1):
- SELENON (selenoprotein N): involved in, IEA

GO term: positive regulation of response to oxidative stress
Any process that activates or increases the frequency, rate or extent of response to oxidative stress.
Identifier: GO:1902884
Synonyms: up regulation of response to oxidative stress; up-regulation of response to oxidative stress; upregulation of response to oxidative stress
Parent terms: is a positive regulation of response to stimulus; is a regulation of response to oxidative stress
Regulates: positively regulates response to oxidative stress
